Organism: Homo sapiens
Source: ChEA3 tissue library, cervix
Content: genes co-expressed with the factor in samples of this tissue

Co-expressed genes (300):
ZNF683 RP11-788M5.3 HABP2 MYADML RP11-638L3.4 DNAJB5P1 RNF5P1 CT45A9 KRT18P36 CT45A8 OR2A2 BCLAF1P2 ATP5MC2P4 FOXJ1 HMGN1P16 GAPDHP68 RP1-203P18.1 RPSAP6 ZNF385D CBX3P9 PDILT HMGB3P24 RP11-1021N1.1 TRIM67 HTATSF1P1
RP11-350G24.2 RP11-820K3.2 RP5-928E24.4 RP11-475E11.9 GLDN MTX1LP GNRHR2P1 AC091493.1 CTD-2062F14.2 SIX3 ADRB1 ASPRV1 F8A2 RPL7AP66 PAK5 CD3G RPS3AP46 RPS2P45 LRRC4C AC005086.2 GRIA4 GLRA1 GCM1 SLC26A4 MYO3B
AC008686.1 TBR1 ZNF792 GNG3 LLNLF-187D8.1 CTD-2521M24.13 SERAC1 TPI1P1 PPIL6 USF1 CELF5 SPATA4 AC083899.1 OPRK1 USP27X ADAM5 ENPP1 ABC13-48559800H2.1 ITGAD GDF5 SHROOM1 NIFKP4 KLHDC1 KLK2 ZNF66
DCLRE1C SHANK1 NUDT4B NUDT4P2 SLC25A48 ARHGAP44 FBXL17 CACNA1E UBTFL11 GPM6B RP11-266L9.1 RP11-325O24.5 KCNMB4 DOK2 CALHM1 SYCE1L CDKL1 ANKRD13D CPEB1 EMCN ADAMTS18 FKBP9P1 IPO8P1 PAX5 NOVA1
RP11-29H23.5 ELAVL3 MIGA1 IL1RAPL1 RP4-569D19.5 ABC7-42418200C9.1 MIR9-1HG BTBD7P1 NKX3-1 GPR35 ZNF333 TCEANC PSG2 MED15P9 KLK7 RND2 ITPRIPL1 RP11-717K11.2 ZNF284 GNPTAB POU2F3 AC002310.17 AMER3 MS4A10 KLHL30
RP11-362F19.2 PPARA CACNA1D KCNT1 CCL26 ICA1L PPIAL4G MS4A4E HNF1B ZNF286B SLC22A2 PMF1-BGLAP MEMO1 AFMID FAM234B CTD-2165H16.3 RP11-154D6.2 NOVA2 FAM124A LMO3 LRRC19 RP11-483G21.3 HMGN1P14 LYPD4 DPP6
CDH7 AC013470.6 LRRC37A PDE11A FAM76A FOXB1 TSPOAP1 RAB12 NEUROD1 CTD-3105H18.18 ZNF483 CT55 AC074141.3 ANKS4B SYCP3 GPLD1 PIGX RHD AC004386.4 CDH4 AC000367.1 SARDH STK31 BAG4 RP11-288C17.1
DPF3 RND1 FAM110D RIPPLY3 ZSWIM1 RP11-349N19.2 PRR15L RP1-34L19.1 DAPL1 POPDC2 MUC17 KBTBD7 CEBPZOS SRGAP2B RIMKLBP1 MOGAT3 KB-1980E6.2 ASGR1 RP11-24B13.2 CACNA1A BROX FOXP2 SLC35G5 CNGB1 CTC1
DNAH2 ZC2HC1C RP5-994D16.11 ZSCAN4 ZNF514 U2AF1L4 DAW1 SLC36A3 ATP8A2 RNF122 KLHL34 SPMIP5 MAST3 RP11-345J4.3 RP11-451G4.2 FAM149A FAM27E3 LIN52 NTNG2 GBP1P1 C9orf78 SCUBE1 SFI1 CCNDBP1 MSX1
ODAD3 SH3GL3 CELF4 ZNF570 WBP2NL CH507-9B2.1 SHOX CNDP1 EMX2 ZBTB20 SLC60A2P1 TNNC1 FGF8 BTN3A2 ADCY9 ZNF578 ZNF688 RP11-628J14.1 METTL16 CFAP157 RP11-484L7.1 VAMP2 ERBB3 SLITRK4 PCNX2
CNR2 HNF4A PPM1N DOK7 SUMO4 ANK3 DHRS1 CDC42SE1 OR8B7P RBM43 SCRG1 TIPE1 MIXL1 MDGA2 COMP TRIM72 SLC25A42 TLK1 PCDHGB6 TTLL5 CCNC FILIP1 SLC15A1 DCAKD GSG1L
SLC18A1 CRPPA TRPM8 PRCP GSDMA TFAP4 TLCD2 SLC41A2 EIF4BP7 AC006509.7 SAMD12 RNASEH1 RBFOX3 DOK1 AP1M1 ALG14 SLC4A1 ICAM2 FAM184B BPNT1 RBM20 RP11-354K4.1 MOV10L1 NEK5 KLF15

Transcription factor: IRX2 (iroquois homeobox 2)
